# Peptide deformylases (PDF)

Organism: Drosophila melanogaster
Source: FlyBase gene groups

Members (2):
- CG31278 (uncharacterized protein)
- CG31373 (uncharacterized protein)

Identifier: FBgg0001638
Parent terms: subgroup of Carbon-nitrogen hydrolases of linear amides (CNHLA)
